Set: enhancer binding
Species: Homo sapiens
Database: Harmonizome dataset GO Molecular Function Annotations 2015
Description: Interacting selectively and non-covalently with an enhancer, a transcription regulatory region that is somewhat distal from the core promoter and which enhances transcription from that promoter. (Gene Ontology, GO_0035326)
Link: http://amigo.geneontology.org/amigo/term/GO:0035326
Set type: molecular function

Genes (86):
- ACTB (actin beta)
- ACTL6A (actin like 6A)
- AHR (aryl hydrocarbon receptor)
- ARID3B (AT-rich interaction domain 3B)
- ARNT (aryl hydrocarbon receptor nuclear translocator)
- ARX (aristaless related homeobox)
- ATF2 (activating transcription factor 2)
- BACH1 (BTB domain and CNC homolog 1)
- BACH2 (BACH transcriptional regulator 2)
- CDX1 (caudal type homeobox 1)
- CDX2 (caudal type homeobox 2)
- CHD4 (chromodomain helicase DNA binding protein 4)
- CREB1 (cAMP responsive element binding protein 1)
- ELL3 (elongation factor for RNA polymerase II 3)
- ESRRB (estrogen related receptor beta)
- FLI1 (Fli-1 proto-oncogene, ETS transcription factor)
- FOXH1 (forkhead box H1)
- FOXN4 (forkhead box N4)
- GATA1 (GATA binding protein 1)
- GATA2 (GATA binding protein 2)
- GATA3 (GATA binding protein 3)
- GATA4 (GATA binding protein 4)
- GATA5 (GATA binding protein 5)
- GATAD2B (GATA zinc finger domain containing 2B)
- GZF1 (GDNF inducible zinc finger protein 1)
- H2AZ1 (H2A.Z variant histone 1)
- HDAC1 (histone deacetylase 1)
- HDAC2 (histone deacetylase 2)
- HNRNPC (heterogeneous nuclear ribonucleoprotein C)
- HOXB5 (homeobox B5)
- ISL1 (ISL LIM homeobox 1)
- JUN (Jun proto-oncogene, AP-1 transcription factor subunit)
- LDB1 (LIM domain binding 1)
- LEF1 (lymphoid enhancer binding factor 1)
- LMO4 (LIM domain only 4)
- MBD2 (methyl-CpG binding domain protein 2)
- MBD3 (methyl-CpG binding domain protein 3)
- MED12 (mediator complex subunit 12)
- MEF2C (myocyte enhancer factor 2C)
- MEOX2 (mesenchyme homeobox 2)
- MESP1 (mesoderm posterior bHLH transcription factor 1)
- MIXL1 (Mix paired-like homeobox)
- MSC (musculin)
- MTA2 (metastasis associated 1 family member 2)
- MYT1 (myelin transcription factor 1)
- NANOG (Nanog homeobox)
- NFATC1 (nuclear factor of activated T cells 1)
- NFE2L1 (NFE2 like bZIP transcription factor 1)
- NFE2L2 (NFE2 like bZIP transcription factor 2)
- NFKB1 (nuclear factor kappa B subunit 1)
- NR1H4 (nuclear receptor subfamily 1 group H member 4)
- NR2F6 (nuclear receptor subfamily 2 group F member 6)
- PAX4 (paired box 4)
- POU4F1 (POU class 4 homeobox 1)
- RAI1 (retinoic acid induced 1)
- RBBP4 (RB binding protein 4, chromatin remodeling factor)
- REL (REL proto-oncogene, NF-kB subunit)
- RELA (RELA proto-oncogene, NF-kB subunit)
- RUVBL2 (RuvB like AAA ATPase 2)
- RXRB (retinoid X receptor beta)
- SIX3 (SIX homeobox 3)
- SMAD2 (SMAD family member 2)
- SMAD3 (SMAD family member 3)
- SMARCA4 (SWI/SNF related BAF chromatin remodeling complex subunit ATPase 4)
- SMARCB1 (SWI/SNF related BAF chromatin remodeling complex subunit B1)
- SMARCC1 (SWI/SNF related BAF chromatin remodeling complex subunit C1)
- SMARCC2 (SWI/SNF related BAF chromatin remodeling complex subunit C2)
- SMARCD2 (SWI/SNF related BAF chromatin remodeling complex subunit D2)
- SMARCE1 (SWI/SNF related BAF chromatin remodeling complex subunit E1)
- SOX10 (SRY-box transcription factor 10)
- SOX11 (SRY-box transcription factor 11)
- SOX9 (SRY-box transcription factor 9)
- SP1 (Sp1 transcription factor)
- SPI1 (Spi-1 proto-oncogene)
- TAL1 (TAL bHLH transcription factor 1, erythroid differentiation factor)
- TBX19 (T-box transcription factor 19)
- TBXT (T-box transcription factor T)
- TCF12 (transcription factor 12)
- TCF3 (transcription factor 3)
- TFAP2A (transcription factor AP-2 alpha)
- TFAP2B (transcription factor AP-2 beta)
- TFAP2C (transcription factor AP-2 gamma)
- TIPARP (TCDD inducible poly(ADP-ribose) polymerase)
- XBP1 (X-box binding protein 1)
- YY1 (YY1 transcription factor)
- ZBTB16 (zinc finger and BTB domain containing 16)
